Organism: Homo sapiens
Source: Probes & Drugs

Targets (4):
- KMT2A (lysine methyltransferase 2A): biochemical pActivity 5.45
- MEN1 (menin 1): biochemical pActivity 5.45
- RORC (RAR related orphan receptor C): biochemical pActivity 4.75
- TP53 (tumor protein p53): biochemical pActivity 4.65

Compound: WAY-623988
